anchor cell invasion variant WBPhenotype:0001652
Caenorhabditis elegans, WormEnrichr library Phenotypes WormBase 2018

Set type: genes associated with a phenotype

Genes (11):
- egl-43 (Zinc finger protein egl-43)
- fos-1 (Transcription factor fos-1)
- him-4 (EGF-like domain-containing protein;Ig-like domain-containing protein)
- hlh-2 (Helix-loop-helix protein hlh-2)
- ina-1 (Integrin alpha ina-1)
- pat-3 (Integrin beta pat-3)
- pat-4 (Integrin-linked protein kinase homolog pat-4)
- tln-1 (FERM domain-containing protein;I/LWEQ domain-containing protein;Talin central domain-containing protein)
- unc-34 (VASP tetramerization domain-containing protein;VASP_tetra domain-containing protein;WH1 domain-containing protein)
- unc-40 (Netrin receptor unc-40)
- unc-6 (Netrin unc-6)
